GO term: removal of superoxide radicals
Species: Nakaseomyces glabratus CBS 138
Database: Gene Ontology annotations
Description: Any process, acting at the cellular level, involved in removing superoxide radicals (O2-) from a cell or organism, e.g. by conversion to dioxygen (O2) and hydrogen peroxide (H2O2).
Identifier: GO:0019430
Synonyms: cellular detoxification of superoxide radicals; removal of O2-; removal of oxygen free radicals
Parent terms: is a superoxide metabolic process; is a cellular oxidant detoxification; part of cellular response to superoxide
Aspect: biological process
Evidence codes: IEA electronic annotation

Genes annotated directly: acts upstream of or within, IEA (5):
CAGL0E04356g, CAGL0K05813g, LYS7, TRR1, TRR2
